Organism: Homo sapiens
Source: Enrichr library Cancer Cell Line Encyclopedia
Set type: genes highly expressed in a cancer cell line relative to other lines
Resource: https://portals.broadinstitute.org/ccle/home

Genes (56):
ADAMTS15, ADAMTSL4, ANKFN1, C4BPB, CCN6, COL4A4, CORO6, CREG2, CYP11A1, DIO2, DKFZP434J0226, DNAJB8-AS1, DTNB, FAM163A, FLJ31356, GJA5, HAPLN1, HSD3B1, HTRA4, IGFL1, ITGB6, IVL, KANK4, KIAA0825, KIRREL3,
KLHDC7B, KLK5, KRT81, KRTAP19-3, L1CAM, LOC100506498, LOC100507106, LOC100507429, LOC643650, LOC79015, MCF2, MIR503HG, MUC4, NDST1, NPFFR2, ODAPH, OSBP2, PADI1, PADI3, RNF213, RRAD, SIK1, SKIL, SLC1A6, SLC22A5,
SLC4A5, SPINK6, SPMAP1, SSTR1, TGM1, UPK1B

Gene set: SNU840 OVARY
